beta-1,4-mannosylglycoprotein 4-beta-N-acetylglucosaminyltransferase activity (GO:0003830)
Mus musculus, miEAA, GO Annotations indirect mature

microRNAs (8):
- mmu-miR-15a-5p
- mmu-miR-200b-3p
- mmu-miR-200c-3p
- mmu-miR-335-3p
- mmu-miR-34b-5p
- mmu-miR-369-3p
- mmu-miR-429-3p
- mmu-miR-7b-5p
